# IRF2 (interferon regulatory factor 2)

Organism: Homo sapiens
Source: ChEA3 tissue library, all tissues
Content: genes co-expressed with the factor in samples of this tissue

Co-expressed genes (300):
WIPF1, EVI2B, HCLS1, HLA-E, NCF2, GPSM3, LITAF, LYN, HCK, LCP1, TLR8, CD53, LILRB3, TAP1, SELPLG, CSF2RB, CASP4, SMAP2, ARHGAP30, MX2, HLA-A, RASSF5, WAS, THEMIS2, HLA-B,
NFAM1, CYTH4, NCF1, CDC42SE1, FPR1, P2RY13, MYO1F, PSTPIP1, MOB3A, TNFRSF10C, NCF1B, CORO1A, LAPTM5, PTPRC, IRF1, CTSS, NOD2, JAML, FPR2, VSIR, SIRPB1, VNN2, RIPOR2, LSP1, ITGAX,
MNDA, ARHGAP25, FMNL1, CXCR1, CEACAM3, NADK, LCP2, PTAFR, LRRC25, SECTM1, TLR2, ARRB2, PILRA, GBP2, APBB1IP, CXCR2, LILRB2, VASP, ICAM3, TNFRSF1B, ADGRE5, AQP9, PPP1R18, STAT6, DPEP2,
PIK3CD, FYB1, STX11, IL6R, ABTB1, AOAH, FGR, ADAM8, ZDHHC18, CPPED1, SELL, CLEC4E, ALOX5, APOBEC3A, IL17RA, TLR1, HLA-C, LILRA6, DOCK8, MYD88, APOBR, PRKCD, SIRPB2, RAC2, NCF1C,
PIK3R5, B2M, SPI1, SIGLEC5, GMIP, AKNA, TLR6, ADGRE2, GLT1D1, MXD1, RNF149, SP110, ARAP1, ARHGAP9, RGS14, MEFV, EFHD2, NCF4, PTPN6, TRIM22, ARHGAP45, PIK3AP1, IFI16, ARHGAP27, TREML2,
NLRC5, MAP3K3, RASGRP4, LILRA1, SSH2, CYTH1, NMI, BTN3A1, FCGR3B, IRF9, MMP25, CCR3, FGD3, FFAR2, TMEM71, OAS2, C5AR1, R3HDM4, RPS6KA1, IFITM2, TAGAP, DDX60L, FGL2, SIGLEC14, RHOG,
AC018755.18, LILRA2, ADGRE3, CLEC7A, PTK2B, PLCB2, ITM2B, CFP, DOK3, LGALS9, OAS1, TRANK1, MPEG1, SIGLEC9, OSCAR, RASSF2, TMEM154, TXNIP, CASP1, BCL6, JAK3, CD48, IL10RA, ATG16L2, TRIM25,
FCGR3A, ADGRG3, PROK2, DOCK2, PRMT2IP, PSD4, PARP9, CCR1, TLR4, SASH3, SYK, HRH2, EPSTI1, CHST15, GCA, IGSF6, KIAA0040, TCIRG1, IKZF1, MYO1G, ADGRE1, IL16, TBXAS1, BTN3A3, FRAT1,
ELF4, TNFSF10, NLRC4, ISG20, CSK, SHKBP1, MSRB1, NIBAN1, CSF3R, PARP14, SAMD9, APOL6, APOL3, DENND1C, CCDC88B, STXBP2, TNFRSF14, XPO6, HVCN1, LILRA5, CD300LB, NAMPT, GLIPR2, PLXNC1, TMEM140,
TRAPPC14, CASP5, TNFAIP2, AP5B1, ACSL1, VAV1, TREM1, RNF19B, STK40, SAMHD1, RIN3, SLC12A9, CLEC12A, PLBD1, TRIM21, DEF6, PCED1B, NBEAL2, TFEB, SLC45A4, CD37, IL10RB, TBC1D10C, NCKAP1L, RASSF3,
RCSD1, TNFAIP8, SLC12A6, DTX3L, LILRB1, PARP10, COTL1, PPM1M, DHX58, UNC93B1, CR1, BCL3, GBP5, PTPRJ, SIPA1, DENND2D, DYSF, SUSD6, SP140, C11orf21, YPEL3, SP100, GNAI2, FCGR2C, JADE2,
MBD2, FCER1G, SORL1, GRK2, PADI4, UBA7, IFIT3, LRRK2, GIMAP1-GIMAP5, ALOX5AP, ADA2, ARHGEF1, RASAL3, SQOR, DAPP1, PLEKHO2, PIK3CG, ITGAL, NINJ1, AC013264.1, PREX1, GIMAP4, TAPBPL, ELL, TGFB1
